Organism: Saccharomyces cerevisiae S288C
Source: Gene Ontology annotations
Aspect: cellular component
Evidence codes: IPI physical interaction

Genes annotated directly (2):
- BUG1 (Bug1p): part of, IPI PMID:17261844
- GRH1 (Grh1p): part of, IPI PMID:17261844

GO term: COPII vesicles tethering complex
A protein complex that resides in the cis-golgi membrane and plays a role in the tethering of COPII vesicles, through an interaction with vesicle tethering proteins (p115 in H. Sapiens and Uso1 S. cerevisiae), granting the cis-Golgi and endoplasmic reticulum to Golgi vesicle-mediated transport. It is composed by GRASP65 and GM130 protein in H. sapiens and by Bug1 and Grh1 proteins in S. cerevisiae.
Identifier: GO:0106103
Synonyms: GRASP65-GM130 complex
Parent terms: is a membrane protein complex; is a vesicle tethering complex; part of cis-Golgi network membrane
